# Slc35e1

Organism: Mus musculus
Source: miEAA, miRTarBase mature

microRNAs (17):
- mmu-miR-10a-5p
- mmu-miR-10b-5p
- mmu-miR-1192
- mmu-miR-1195
- mmu-miR-139-5p
- mmu-miR-1960
- mmu-miR-3079-3p
- mmu-miR-3082-5p
- mmu-miR-3089-5p
- mmu-miR-30e-5p
- mmu-miR-339-5p
- mmu-miR-3969
- mmu-miR-423-3p
- mmu-miR-495-3p
- mmu-miR-665-3p
- mmu-miR-759
- mmu-miR-804
